Set: GOMF_NUCLEOSIDE_KINASE_ACTIVITY
Species: Homo sapiens
Database: MSigDB 2026.2.Hs, GO molecular function
Description: nucleoside kinase activity
Exact source: GO:0019206

Members (7):
- ADK (adenosine kinase)
- DCK (deoxycytidine kinase)
- UCKL1 (uridine-cytidine kinase 1 like 1)
- TK2 (thymidine kinase 2)
- UCK1 (uridine-cytidine kinase 1)
- CMPK1 (cytidine/uridine monophosphate kinase 1)
- UCK2 (uridine-cytidine kinase 2)
